Organism: Homo sapiens
Source: Harmonizome dataset TISSUES Text-mining Tissue Protein Expression Evidence Scores
Set type: tissue
Association: protein-tissue associations from automated text-mining of biomedical literature
Measurement: association by text-mining

Genes (356):
BMP2, BGLAP, ALPL, ALPG, ALPP, RUNX2, SP7, SPP1, CXCL12, IBSP, FGF2, IL6, TNFRSF11B, CD34, TNFSF11, IGF1, ITGA4, VCAM1, ACAN, TGFB1, NES, CSF2, CD44, PTH, BST2,
FN1, IL7, RBFOX3, BDNF, BMP4, PPARG, CD38, VEGFA, IL11, IL1A, THY1, BMP7, FLT3, DKK1, NGF, THPO, SOX9, IL3, AKT1, GFAP, STAT3, CXCR4, SATB2, MCAM, TNF,
GDNF, NOTCH1, PPP1R1C, IL1B, BGN, PDXK, BMP6, ENO2, SPARC, ADIG, SOST, GJA1, CALCR, ACP3, PHEX, ITGA5, TSPO, PSMA7, NELL1, CFD, DLX5, CASP8, BMP3, ICAM1, CASP3,
NEFL, ATF4, KITLG, TNMD, PTHLH, JUN, POSTN, CCND1, LPL, MAP2, WNT3A, CD19, SLC25A33, MMP2, DCN, UBL7, BMPR1A, CCN4, COL1A1, ANXA5, MSX2, CDC42EP1, CLEC4D, EFNB2, CST9,
TMEM135, NOG, NGFR, MEPE, HECTD1, RELB, INA, SHH, JAG1, OSGIN1, TP53, CTSK, COL2A1, NANOG, TNFSF10, LOXL4, CASC3, CD40, MMP9, HSP90AA1, CASP9, MYADM, TLE3, PROM1, JUNB,
MMP13, PSMB5, GLI1, BAX, NFATC1, NLK, FGF23, PARP1, FGF1, NUBP2, SDC1, SYP, GPRC6A, CCL3, DYNC1I1, BST1, WWP1, SLCO5A1, BIRC5, ENDOG, EPO, ST3GAL6, NEUROD1, SFRP2, PDGFB,
TNFRSF11A, MYO18A, POLQ, TYRO3, SLC17A5, TGFB2, DLL1, GLB1, SNX9, DSPP, FGFR3, COL16A1, HEY1, EFS, NTF3, EPHB4, ITGAL, HMBOX1, FABP4, BIRC2, SECTM1, RELA, VPS33A, AHR, IGFBP6,
BMPR2, GDF5, CHRD, HBA2, BMAL1, HNRNPLL, SLC9B2, PREB, MAPK3, TNFSF13B, SLC20A2, CD164, TAGLN, HBA1, TH, LIMD1, S1PR4, IL4, PTGER4, BCL2L1, GATA2, GADD45GIP1, CDV3, CD33, BCL2,
CDH2, TGFB3, LRP5, IGFBP5, HIF1A, CD40LG, BMP1, CCN2, IPO8, ANGPT1, GLI2, IGFBP3, AXL, AR, MRAP, TERT, IL7R, PJA1, MIR211, KCTD12, MTOR, CNTF, RTN4, FANCM, ALCAM,
TGFBR1, PTGS2, DKK2, ITGAM, NCAN, ABCD4, TRO, CCND2, IL6R, LGALS1, VDR, SMAD9, CXCL8, HDAC9, EPHB2, COL15A1, LRP6, CHRND, MMP14, JPH4, CYP1B1, XIAP, SMURF1, PCOLCE, RBPJ,
INS, MN1, ETV5, PTCH1, NFE2L1, IFNA1, PLOD3, RPS6KB1, IGFALS, GAP43, NCAM1, PKD1P6, IGFBP2, DNTT, MAPK8, PCNA, FGFR1, IHH, ILK, FGFR2, SFRP1, NEUROG2, WNT3, PIM2, NBPF8,
CCND3, FER, PRR4, FOS, NRTN, JAK2, OGN, DMP1, NFKBIA, LIM2, ESR1, MMP12, UBQLN2, ID1, FANCI, CCL2, FGF7, FHL2, DIABLO, SIK1, BCL9, KDR, JAG2, CD4, CD5,
LTB, KLF1, RBMS1, SYS1, SVEP1, ZHX1, MPL, SERPINA5, SMAD2, CSF1R, EGR1, EPOR, PDGFRA, PPIC, HOXB4, FASLG, TSPAN16, MDM4, SRPRA, RAC3, RAG2, RAC1, MYH1, KLRC3, MRPL58,
OSM, SMAD3, CCN3, PTPRC, CYS1, TP73, TICAM2, PAX5, RBSN, GRHL1, FANCD2, CNN1, HOXB7, NPPA, IGFBP4, ACVRL1, EN2, KIR3DL1, PRG4, WNT10B, PGM1, ADCY6, CRX, PAX2, TIMP1,
PTH1R, PRKD1, CES1, VLDLR, EBF1, ENPEP

Gene set: bone marrow stromal cell
